Organism: Danio rerio
Source: Gene Ontology annotations
Aspect: molecular function
Evidence codes: IBA biological aspect of ancestor; IDA direct assay; IEA electronic annotation; ISS sequence or structural similarity

Genes annotated directly (4):
- agbl2 (AGBL carboxypeptidase 2): enables, IEA; ISS; IBA
- agbl5 (AGBL carboxypeptidase 5): enables, IEA; ISS; IBA
- agtpbp1 (ATP/GTP binding carboxypeptidase 1): enables, IEA; ISS; IBA
- cpo (carboxypeptidase O): enables, IDA PMID:21921028; IEA; IBA

Genes annotated directly: enables, IEA; IBA (5):
- cpa6 (carboxypeptidase A6)
- cpb2 (carboxypeptidase B2 (plasma))
- cpb1 (carboxypeptidase B1 (tissue))
- cpa2 (carboxypeptidase A2 (pancreatic))
- cpdb (carboxypeptidase D, b)

Genes annotated directly: enables, IEA (9):
agbl1 agbl4 cpda cpxm1a cpxm1b cpxm2 cpz pm20d1.2 zgc:153913

Shown not to apply (2):
- aebp1b (AE binding protein 1b): enables, IBA
- aebp1a (AE binding protein 1a): enables, IBA

Further genes annotated to more specific terms (1):
- vash1 (vasohibin 1)

GO term: metallocarboxypeptidase activity
Catalysis of the hydrolysis of a single C-terminal amino acid residue from a polypeptide chain by a mechanism in which water acts as a nucleophile, one or two metal ions hold the water molecule in place, and charged amino acid side chains are ligands for the metal ions.
Identifier: GO:0004181
Parent terms: is a carboxypeptidase activity; is a metalloexopeptidase activity
Child terms with annotated genes: tubulin-tyrosine carboxypeptidase activity (1)
